# regulation of protein localization to plasma membrane (GO:1903076)

Organism: Mus musculus
Source: miEAA, GO Annotations indirect mature

microRNAs (68):
- mmu-miR-146a-5p
- mmu-miR-185-5p
- mmu-miR-466i-5p
- mmu-miR-383-5p
- mmu-miR-434-3p
- mmu-let-7b-5p
- mmu-miR-541-5p
- mmu-miR-882
- mmu-miR-324-3p
- mmu-miR-148b-3p
- mmu-miR-15a-5p
- mmu-miR-136-5p
- mmu-miR-3095-5p
- mmu-miR-103-3p
- mmu-miR-466d-5p
- mmu-miR-96-3p
- mmu-miR-219a-5p
- mmu-miR-381-3p
- mmu-miR-129-5p
- mmu-miR-34a-5p
- mmu-miR-149-5p
- mmu-miR-466a-5p
- mmu-miR-873a-5p
- mmu-miR-122-5p
- mmu-miR-466o-3p
- mmu-miR-297a-5p
- mmu-miR-539-3p
- mmu-miR-466l-3p
- mmu-miR-466p-5p
- mmu-miR-340-5p
- mmu-miR-148a-3p
- mmu-miR-466i-3p
- mmu-miR-466l-5p
- mmu-miR-342-3p
- mmu-miR-146a-3p
- mmu-miR-152-3p
- mmu-miR-126a-3p
- mmu-miR-9-5p
- mmu-miR-3473a
- mmu-miR-466f-3p
- mmu-miR-466e-5p
- mmu-miR-1187
- mmu-miR-30e-5p
- mmu-miR-503-5p
- mmu-miR-335-3p
- mmu-miR-145a-5p
- mmu-miR-425-5p
- mmu-miR-208a-5p
- mmu-miR-677-5p
- mmu-miR-146b-5p
- mmu-miR-466k
- mmu-miR-467f
- mmu-miR-124-3p
- mmu-miR-466m-3p
- mmu-miR-692
- mmu-miR-7b-5p
- mmu-miR-329-3p
- mmu-miR-495-3p
- mmu-miR-511-3p
- mmu-miR-181a-5p
- mmu-miR-758-3p
- mmu-miR-377-3p
- mmu-miR-24-3p
- mmu-miR-1198-5p
- mmu-miR-362-3p
- mmu-miR-669f-3p
- mmu-miR-144-3p
- mmu-miR-1192
